# ZNF417 (zinc finger protein 417)

Organism: Homo sapiens
Source: DoRothEA, low-confidence levels D and E
Confidence scale: A (highest, curated) to E (lowest, predicted from motifs or co-expression)

Confidence E, positive mode of regulation (120):
- LCOR (ligand dependent nuclear receptor corepressor)
- TRIM52 (tripartite motif containing 52)
- ZNF814 (zinc finger protein 814)
- ARL10 (ARF like GTPase 10)
- ZNF175 (zinc finger protein 175)
- DMTF1 (cyclin D binding myb like transcription factor 1)
- ZNF793 (zinc finger protein 793)
- ZNF292 (zinc finger protein 292)
- ZNF418 (zinc finger protein 418)
- HNRNPH1 (heterogeneous nuclear ribonucleoprotein H1)
- ZC3H14 (zinc finger CCCH-type containing 14)
- ZNF484 (zinc finger protein 484)
- RBM41 (RNA binding motif protein 41)
- THAP6 (THAP domain containing 6)
- UBN2 (ubinuclein 2)
- ZNF260 (zinc finger protein 260)
- ZCCHC8 (zinc finger CCHC-type containing 8)
- ZNF829 (zinc finger protein 829)
- ZNF81 (zinc finger protein 81)
- ZNF211 (zinc finger protein 211)
- SETX (senataxin)
- CCNT2 (cyclin T2)
- NEMF (nuclear export mediator factor)
- ZNF221 (zinc finger protein 221)
- N4BP2L2 (NEDD4 binding protein 2 like 2)
- CTC1 (CST telomere replication complex component 1)
- ZNF527 (zinc finger protein 527)
- ZNF573 (zinc finger protein 573)
- ZNF264 (zinc finger protein 264)
- ZNF594 (zinc finger protein 594)
- SETDB1 (SET domain bifurcated histone lysine methyltransferase 1)
- ZNF606 (zinc finger protein 606)
- MED23 (mediator complex subunit 23)
- ZNF550 (zinc finger protein 550)
- ZNF274 (zinc finger protein 274)
- ZSCAN25 (zinc finger and SCAN domain containing 25)
- SPDYE1 (speedy/RINGO cell cycle regulator family member E1)
- GPALPP1 (GPALPP motifs containing 1)
- ZNF611 (zinc finger protein 611)
- SYCP3 (synaptonemal complex protein 3)
- YLPM1 (YLP motif containing 1)
- ZNF776 (zinc finger protein 776)
- CDKN2A (cyclin dependent kinase inhibitor 2A)
- ZNF721 (zinc finger protein 721)
- ZNF587 (zinc finger protein 587)
- PTAR1 (protein prenyltransferase alpha subunit repeat containing 1)
- EPM2AIP1 (EPM2A interacting protein 1)
- CDK13 (cyclin dependent kinase 13)
- ZNF549 (zinc finger protein 549)
- ZNF225 (zinc finger protein 225)
- KIN (Kin17 DNA and RNA binding protein)
- ZNF551 (zinc finger protein 551)
- ZNF347 (zinc finger protein 347)
- ZKSCAN1 (zinc finger with KRAB and SCAN domains 1)
- UBE4A (ubiquitination factor E4A)
- LRCH3 (leucine rich repeats and calponin homology domain containing 3)
- PCNX4 (pecanex 4)
- ZNF546 (zinc finger protein 546)
- ATM (ATM serine/threonine kinase)
- TUT4 (terminal uridylyl transferase 4)
- STAG3 (STAG3 cohesin complex component)
- OTUD3 (OTU deubiquitinase 3)
- RPAP2 (RNA polymerase II associated protein 2)
- ZNF621 (zinc finger protein 621)
- VN1R1 (vomeronasal 1 receptor 1)
- ZNF91 (zinc finger protein 91)
- ZNF528 (zinc finger protein 528)
- ZNF337 (zinc finger protein 337)
- RBM39 (RNA binding motif protein 39)
- PRR14L (proline rich 14 like)
- ZNF749 (zinc finger protein 749)
- KMT5B (lysine methyltransferase 5B)
- TMEM212 (transmembrane protein 212)
- MON2 (MON2 regulator of endosome-to-Golgi trafficking)
- ZNF234 (zinc finger protein 234)
- ACIN1 (apoptotic chromatin condensation inducer 1)
- ZNF562 (zinc finger protein 562)
- ZNF37A (zinc finger protein 37A)
- ZNF586 (zinc finger protein 586)
- ZNF12 (zinc finger protein 12)
- ZNF154 (zinc finger protein 154)
- ZNF8 (zinc finger protein 8)
- ZSCAN12 (zinc finger and SCAN domain containing 12)
- ZNF852 (zinc finger protein 852)
- NR2C2 (nuclear receptor subfamily 2 group C member 2)
- PRDM2 (PR/SET domain 2)
- ZNF585B (zinc finger protein 585B)
- INO80D (INO80 complex subunit D)
- CPSF6 (cleavage and polyadenylation specific factor 6)
- ZNF397 (zinc finger protein 397)
- ZNF17 (zinc finger protein 17)
- BRD10 (bromodomain containing 10)
- ZNF445 (zinc finger protein 445)
- NCBP3 (nuclear cap binding subunit 3)
- BBS1 (Bardet-Biedl syndrome 1)
- ZNF708 (zinc finger protein 708)
- ZBED6 (zinc finger BED-type containing 6)
- ZBTB37 (zinc finger and BTB domain containing 37)
- UHRF2 (ubiquitin like with PHD and ring finger domains 2)
- HELZ (helicase with zinc finger)
- ZNF701 (zinc finger protein 701)
- AGO3 (argonaute RISC catalytic component 3)
- ZNF808 (zinc finger protein 808)
- ZNF283 (zinc finger protein 283)
- ZNF891 (zinc finger protein 891)
- ZSCAN30 (zinc finger and SCAN domain containing 30)
- PHC3 (polyhomeotic homolog 3)
- EDRF1 (erythroid differentiation regulatory factor 1)
- ZNF780B (zinc finger protein 780B)
- SCAF11 (SR-related CTD associated factor 11)
- SPDYE5 (speedy/RINGO cell cycle regulator family member E5)
- POGZ (pogo transposable element derived with ZNF domain)
- ZNF841 (zinc finger protein 841)
- GIT2 (GIT ArfGAP 2)
- GPATCH2L (G-patch domain containing 2 like)
- RBM12B (RNA binding motif protein 12B)
- ZNF585A (zinc finger protein 585A)
- WDR73 (WD repeat domain 73)
- ZNF737 (zinc finger protein 737)
- POLG2 (DNA polymerase gamma 2, accessory subunit)
